Organism: Homo sapiens
Source: Alliance of Genome Resources disease annotations
Evidence codes: IAGP association of genotype and phenotype

Associated genes (1):
- SNAPIN (SNAP associated protein): implicated, IAGP

Disease: neurodevelopmental disorder with structural brain abnormalities and craniofacial abnormalities
A congenital nervous system abnormality characterized by ventriculomegaly, cerebellar hypoplasia, corpus callosum agenesis, abnormal head size, and abnormal craniofacial and skeletal defects including bilateral clubfeet that has material basis in homozygous mutation in the SNAPIN gene on chromosome 1q21.
Identifier: DOID:0070714
Synonyms: NEDBAC
Parent terms: is a autosomal recessive disease; is a congenital nervous system abnormality
